decreased deadenylation-independent decapping of nuclear-transcribed mRNA
Schizosaccharomyces pombe, PomBase single-locus phenotype annotations

A cellular process phenotype observed in the vegetative growth phase of the life cycle in which the occurrence of deadenylation-independent decapping of nuclear-transcribed mRNA is decreased. All RNA decapping may be decreased, or one or more specific RNA molecules may be selectively affected.

Identifier: FYPO:0002039
Synonyms: decreased deadenylation-independent decapping of nuclear-transcribed mRNA during vegetative growth; reduced deadenylation-independent decapping of nuclear-transcribed mRNA
Parent terms: is a abnormal deadenylation-independent decapping of nuclear-transcribed mRNA

Genes whose perturbation gives this phenotype (1):
- edc3 (mRNA-decapping enhancer Edc3): edc3delta (deletion, quantitative PCR) PMID:23319050
